APOBEC4
Homo sapiens, miEAA, miRTarBase mature

microRNAs (16):
- hsa-miR-1289
- hsa-miR-181b-2-3p
- hsa-miR-181b-3p
- hsa-miR-2392
- hsa-miR-3198
- hsa-miR-335-5p
- hsa-miR-3605-5p
- hsa-miR-4294
- hsa-miR-4299
- hsa-miR-4309
- hsa-miR-4420
- hsa-miR-4534
- hsa-miR-5702
- hsa-miR-6514-5p
- hsa-miR-653-3p
- hsa-miR-8082
